ZNF444 (zinc finger protein 444)
Homo sapiens, ChEA3, GTEx co-expression library

Content: the 300 genes whose expression follows the factor's most closely across GTEx samples

Co-expressed genes (300):
UCK1, SHC2, TMEM129, ARL6IP4, ACBD4, TMEM205, FIZ1, ANKS3, CTBP1, QTRT1, FBXL15, MRPS26, MZF1, FKBP2, CBS, PPP1R26, CACFD1, ZNF775, FAM149A, WDR13, RFNG, FAM3A, CHDH, CCS, PEX6,
ADAM17, VPS37D, VPS26A, TMEM9, C2orf72, TUBG2, SAT2, PCBD1, NOXA1, EEA1, NME3, ADAMTS13, CDK10, ZFTRAF1, GLS2, ZNF692, DTX3, NT5C3B, PTOV1, PIGQ, ZNF74, NUP153, ABAT, TMUB1, PNKD,
TTC28-AS1, MCMBP, CTTNBP2NL, C19orf25, RING1, NADK2, HPN, STAG1, RNF215, PCYT1A, DCAF11, RRAGC, ADGRA3, ZGLP1, KLC4, ENKD1, P4HTM, AQR, SNW1, CAST, ZNF580, ANKRD54, NCK1, ZNF428, SLC2A11,
ASPDH, SCLY, ECHDC2, PPP1R16A, SHANK2, SH2B1, TMEM25, ANTKMT, ATG4B, CDYL, CFAP410, TBC1D13, DHX8, SEC11C, CSNK1A1, NAT14, NPRL2, VTI1A, IRF2BP1, IFI16, BBS1, SGSM3, CYP4V2, SCAF11, PALM3,
RAB11FIP3, PDCD6IP, ACTR1B, TSPOAP1, RWDD2A, DPH7, GFER, HSF4, WDR26, NAXD, GCAT, LRRC14, GJB1, SWAP70, BRF1, TDRP, TMEM175, TCEA2, SLC46A1, MZT2B, ZNF358, SPHK2, JAK1, PPP2R2A, SERPINA4,
ELF1, MTERF2, USF2, ZNF800, EBF4, PRPF40A, EDF1, ING5, ZNF517, UBALD1, DR1, TMEM222, SERTAD2, SARDH, RABL6, CHLSN, ONECUT2, RPS19BP1, SLC25A24, MLF2, ACBD3, SLC38A3, LRRC75B, MBD3, IQGAP1,
CKB, ETF1, NSUN6, TBC1D24, ATXN3, CDIP1, FARP1, ZNF771, MAP3K13, ZSCAN18, FOXA2, DSE, CCDC106, FOXA3, SP3, L3MBTL2, SPTLC1, ABHD8, ZNF862, GNAI3, SDE2, ZNF582-DT, CXXC4, GAPVD1, ZNF205,
SERPINB8, SLC25A22, KDM5A, THYN1, SLC4A4, SOX12, SCAF8, CCDC149, DDRGK1, AP4E1, PATZ1, KCTD9, OGDHL, TMEM198, BRSK2, LUC7L, GATM, CDK5RAP3, SGTA, SYBU, AADAT, SMNDC1, IFT20, RIC3, ACAP2,
FBRSL1, SAFB2, DUSP11, SHFL, NUP107, UTP15, FDX2, IFT27, KLHL22, SH3GLB1, SYNE4, HECA, MBD2, LRP3, SGSM2, ABHD10, NUDT16L1, BACH1, JTB, RBM4B, TMEM43, RIOK1, SPOUT1, AFMID, NUDT9,
HBP1, BRD3OS, SRFBP1, HNF1A, ONECUT1, TAF2, ARHGAP17, BEGAIN, METTL26, YME1L1, SURF1, TUSC2, LIME1, RAP1B, NUBP2, HSD17B14, SLC25A43, RBM27, ANKRD13C-DT, HID1, PLPP5, NEIL1, HMGXB4, NSUN5P1, ARPC2,
TMEM168, ARHGDIG, C1orf122, ROGDI, KDM7A, RAB17, ZNF33B, TGS1, ATAT1, UEVLD, FBXO2, TBC1D30, STARD10, BNIP2, REPIN1, WDR43, BTBD2, GATD1, NTHL1, SLC71A2, LINC02532, C10orf95-AS1, OSBPL8, CLEC2B, S100A10,
CCDC24, COA3, RAB11B, TMEM8B, F11, KLF6, RC3H2, RASAL2, METRNL, KHDC1, ZFPM1, DPP7, MARCHF7, COA5, PPP1R37, GNL2, SYNE3, FN3K, SYT7, TSPYL3, CCNO, UBE2A, ARF6, GALNT1, CNPY2
